# resistance to Cutin-1

Organism: Schizosaccharomyces pombe
Source: PomBase single-locus phenotype annotations

An increased chemical resistance phenotype observed in the vegetative growth phase of the life cycle in which cells grow in the presence of a higher concentration of Cutin-1 (N-carbamoyl-2-(triphenyl-lambda-5-phosphanylidene)acetamide) than normal.

Genes whose perturbation gives this phenotype (2):
- cdc25 (protein tyrosine phosphatase Cdc25): cdc25-22 (amino_acid_mutation, Knockdown, microscopy) PMID:26869222
- fas1 (fatty acid synthase beta subunit Fas1): fas1-AV (amino_acid_mutation, Not assayed or wild type, cell growth assay) PMID:26869222; fas1-AT (amino_acid_mutation, Not assayed or wild type, cell growth assay) PMID:26869222

Identifier: FYPO:0005645
Synonyms: resistance to Cutin-1 during vegetative growth; resistance to N-carbamoyl-2-(triphenyl-lambda-5-phosphanylidene)acetamide; resistant to Cutin-1
Parent terms: is a increased resistance to chemical during vegetative growth
